# ZNF786 (zinc finger protein 786)

Organism: Homo sapiens
Source: ChEA3 tissue library, all tissues
Content: genes co-expressed with the factor in samples of this tissue

Co-expressed genes (300):
SLC14A2, RP11-307A17.2, TULP2, IGKV1OR9-2, CDKL2, RP11-236P24.1, AP001052.1, TCF23, HUNK, ZNF738, MINDY2, RP11-805L22.2, STRC, AP006285.1, AP006285.2, CATSPERG, YWHAQP5, CH507-9B2.5, ZBTB8A, KB-1562D12.2, RP11-720N19.1, CYB5R5, ODAPH, ZNF85, ZNF471,
ZNF716, ZBTB25, PCDHB13, ZNF674, RP11-15G8.1, FOXL2NB, STMND1, CEP89, ZNF554, CASP16P, IDO2, ZNF382, RP11-515E23.1, DDX19A, TFAP4, SPINK9, CATIP, CRX, RP11-435I10.4, OPA3, ZNF665, ZNF891, CEP112, MTND1P10, NOTO,
IHO1, NICN1, RNFT2, GNRHR2, RP1-76C18.1, CNR2, GUSBP3, LHFPL5, SLC25A16, HRH4, DNA2, ZNF99, PDE6A, GTF2IRD2, CEACAM22P, CYP27C1, ARHGAP28, KCNG4, ZNF549, ARL16, MCF2L2, HCAR1, RP11-390M11.1, KCNV1, PSTK,
DRC8, GVQW1, GNAZ, CMB9-22P13.1, LY6G5C, ZNF169, PHETA1, BCAS4, PINLYP, TMEM213, SLC36A2, SANBR, RP11-480I12.9, SAG, DOCK8-AS1, PCDHA10, OR7D2, DDX51, SUZ12P1, GPALPP1, FBXO48, KIN, WDR73, GPAA1P2, ZBTB8B,
AC012454.4, TMEM68, PCDHGA8, HERC2P5, PAAF1, ZNF470, KIF5C, RP11-44D5.1, CFAP97D1, AC110926.4, RP11-759F5.1, PKD1L2, FBXL20, C5AR2, ZNF506, TAF8, RP11-638L3.4, HERC2P8, ATP1A4, METTL6, GPR137C, TRIM73, CCDC163, LINC02898, TRBV10-2,
ADAM29, OPRD1, USHBP1, C2orf92, ZNF286A, CRYBB2P1, ZNF793, IGHVII-30-43, RP11-473P24.2, MTFMT, KLHL33, GTF2IP7, ZNF713, AC156455.2, PABPC1P11, ZNF70, SLFN12L, ZNF273, DHODH, CTD-2206N4.4, RP11-586D19.1, MDS2, FAAP24, ZNF100, OLA1P3,
TMEM266, AP003068.18, SLIRP-OT1, RP11-288H12.3, ARL17B, RTBDN, CATSPERB, MYO3B, ETNK1, BEND5, SPATA33, KB-1980E6.2, SLC19A4P, DRAXIN, FOXN2, ZNF445, CCDC127, ACBD7, RP11-386I23.1, MOSPD2, GRAMD4P3, HTN1, SMIM31, ZNF570, TERB2,
RAD54L2, PDZD7, SCRT2, ZNF124, RP1-217P22.2, SBSPON, TCEANC2, AEBP2, RP11-294O2.1, HINFP, XKR5, NKAP, BNIP3P28, FAM221A, FRMPD1, NUGGC, SLC9A4, C1orf167, ZNF791, XAGE2, LYPD5, GUSBP5, AS3MT, CTC-281F24.3, LDHAL6A,
CHAF1B, C2orf81, ZNF774, LGSN, NPFFR1, POLN, P2RX5-TAX1BP3, AC016712.1, AP4S1, DISP2, AP1M1, UEVLD, ZNF385C, TMEM41B, CCDC122, OLA1P2, MANSC1, NDE1P2, RP1-59B16.1, RP11-680E19.1, CTD-2542C24.2, KNOP1, NXNL2, SFXN2, OTUD6A,
CA5A, BNIP3P37, HSPBAP1, TRAPPC2, CCDC38, MED18, NOS1, RP3-391O22.1, IARS2P1, PCDHB1, RP11-366M4.2, TSLIG3C, PLIN5, XPNPEP3, FBXO27, ZNF37BP, MYCBPAP, GFOD2, MEIOC, FUT8, CTD-2521M24.4, VENTX, NTAN1P2, CTD-2369P2.10, C6orf141,
CATSPER2, CXADR, ZIK1P1, GINS3, STKLD1, AC073657.1, SLC2A11, F2RL3, MAP3K15, CLLU1, FAXC, PCDHA9, COX20P1, ZCCHC10, RP1-34L19.1, GALR1, AC005176.2, METTL2A, AC083899.1, AL365202.1, ABCB9, MSANTD1, PKNOX1, CCNB3P1, ZNF527,
RPAIN, LRRC57, OAZ2, DDX50P1, RP11-339B9.1, ITPRIPL1, RP11-762H8.2, RP11-208P4.1, CABP4, SLC35D4, DLGAP4, GEMIN6, GUSBP2, ZNF500, TOR1AIP2, LINC02210, PGAM1P5, C9orf85, HELB, NCMAP, JAKMIP2, MORN3, ANKRD46, ZNF675, RAD51D
